MPG
Homo sapiens, Harmonizome dataset Pathway Commons Protein-Protein Interactions

N-methylpurine-DNA glycosylase.  (NCBI Entrez Gene Database, 4350)

Link: http://www.ncbi.nlm.nih.gov/gene/4350
Set type: interacting protein
Association: protein-protein associations from low-throughput or high-throughput protein-protein interaction data
Measurement: association by data aggregation

Genes (630):
GOT2, POLR1C, RPL24, FUS, TRMT61A, RPRD2, CMSS1, RTCA, DDX50, POLR2A, HNRNPF, RTRAF, POLR3B, LSM3, EXOSC2, PCBP1, TMED4, IMPDH2, CAPRIN1, TRIM29, TIA1, HNRNPAB, QARS, DIS3L2, CNBP,
TRMT112, HNRNPR, IFI16, PKP3, CALD1, API5, SART1, ADAR, LLGL2, EIF3C, SF3B5, HNRNPUL2, ALYREF, CPSF1, GNL3, GTPBP10, TMED9, DARS1, H1-1, SRSF5, POLG, INTS3, POLR2B, RFC1, PNKP,
TFB2M, S100A10, RPS28, TFIP11, HSPA1B, IQGAP1, ANXA2, FBL, RFC4, LSM1, DDX1, LIN7C, FUBP1, LUC7L3, HECW2, LHCGR, HNRNPA1, RPL3, SNRPD1, RARS1, FLG, HSPA7, KARS1, PGRMC1, HNRNPH2,
DNAJC9, TFPI, NRF1, HACD3, RPS4Y1, AIMP1, KLF16, TSLIG3B, FOXK2, CPSF6, CST6, RPL5, NFAT5, G3BP1, ZC3H4, NOP9, EPB41, FUBP3, MTREX, ZC3H15, COLGALT1, PRDX1, BCLAF1, XRCC5, PSPC1,
DDX3Y, SET, TTN, RPS2, RPUSD3, SF3B3, SMARCA5, RFC3, U2AF1, RPL26, RPL22, CDSN, H1-5, DDX56, NOL7, DDX6, MRPL11, SNRNP200, SPATS2, ATIC, CGGBP1, RPS29, SRP14, LUC7L2, PSMA1,
FXR2, ARID3B, LRRC59, KHSRP, SYNCRIP, NAA38, UHRF2, IARS1, SERBP1, DUS3L, ASF1A, C1QBP, GFAP, THRB, UBA52, MAZ, DR1, RNMT, LSM14B, NCBP1, PRPF31, ALKBH5, KCNAB1, RNASE3, GEMIN5,
CHCHD1, RPS18, HNRNPLL, EIF3A, POLR2H, LIG3, RPL6, PSMC2, YBX1, BANF1, RPS4Y2, SF3B4, CMAS, HNRNPL, RAD23A, SOX9, RPUSD2, PES1, RPL37, U2AF2, HNRNPU, SF3A2, G3BP2, MORF4L1, CCDC59,
RASAL3, RPS6, LIN28A, GDF15, TRIM56, PABPC1, USP39, RRP1B, RPL19, H1-3, RAMAC, HEXIM1, RTCB, PATL1, ZNF346, FIP1L1, DDX3X, SOX15, POLG2, RBM14, HNRNPM, METTL17, MATR3, XRCC1, RPS4X,
POLRMT, TSLIG3C, RBM39, SND1, RECQL, TUT4, GRWD1, SSRP1, EIF3L, CSDE1, EIF3D, EPB41L2, FTSJ3, GNL2, CALR, PSMA2, LIN28B, PSMD7, RPL35A, RPA2, POLD3, ESRP2, SRSF6, DRAP1, MSH2,
IK, RPS24, UBC, MSH3, SNRPB2, EHHADH, PPP1R10, KCNAB2, FARP1, ACAT1, POLR1F, DDX28, RALY, SOD2, MOB1A, GTF2I, IMP3, H1-2, C19orf53, MSI2, PUF60, ALKBH2, RPS11, HMGA1, POLR3D,
H1-0, DDX18, SPATS2L, SF3B2, XPA, ATP5F1C, KIFC1, CPSF3, PECR, TMEM214, LSM2, HNF1A, SMU1, ASPH, EPB41L1, MGME1, ZC2HC1A, DHX33, PABPN1, MRPS23, LYZ, IGF2BP1, MACF1, CTSG, MPO,
DAZAP1, TSLIG2, DDX55, MRS2, MYBBP1A, ATF2, ERH, KCTD12, KPRP, POLD1, LSM6, MOGS, ILF2, OBSCN, SSBP1, MIF, RPL26L1, DDX47, RPS12, TARDBP, DECR2, DHX9, CCDC86, ARID3A, ERI1,
EFTUD2, IGF2BP3, GSN, ACLY, SRSF3, RXRA, SLIRP, KDM2A, PCBP2, PARP1, MRPL48, TMED10, RPL27A, RBMX, RPS14, MGMT, MARCKS, SRSF2, RPS13, LAMA5, ELF1, IGF2BP2, HMGB2, ZRANB2, RPS26,
DDX5, CKAP4, HMGA2, SGPL1, EXOSC8, SNRPA1, NOP53, PLRG1, RPS17, RPL18, EIF3H, ASF1B, STRBP, RBM26, POLR3E, RACGAP1, MTDH, CCDC88C, EXOSC10, MRPL40, MRPL16, DDB1, SRSF11, MFAP2, ZC3HAV1,
PRKDC, TERF2IP, CDC5L, EWSR1, RBM4, NUCLEOLIN, TSN, RPLP2, HNRNPDL, CACYBP, RAD23B, EIF3I, MARS1, GRB7, SF3B1, HNRNPC, LSM14A, EEF1E1, RBM19, TOP1, RBMS1, THYN1, RPL7A, FBLN1, HSPE1,
PRMT1, KHDRBS1, RPS25, REXO2, POLR3H, GSTM3, TOP3A, BYSL, RPL21, LSG1, EXOSC9, HNRNPH3, STRAP, MAP4, PATZ1, TIAL1, MDC1, RFC5, MPHOSPH10, ZNF787, PKM, LUC7L, GLUD1, POLR2C, NSUN2,
EMG1, EIF4B, ZFP91, SSB, RANBP1, ATP5PO, RBM27, THAP11, CSTF1, SYNE1, YBX3, ADCY5, MRPL42, RPS3, RPS15A, SPI1, PSIP1, AHNAK, PRPF38B, EIF2AK2, STAU1, EXOSC1, NSUN4, PARP2, TRMT6,
YTHDF1, ETFA, H1-4, DTYMK, POU2F1, EXOSC6, TCEANC2, RPA1, EXOSC5, PTBP1, MRPS27, TAF15, LSM7, REPIN1, RPL38, EIF2S2, USP10, CHD3, FN1, HP1BP3, HADHB, DLST, AZU1, NOA1, DHX15,
PTRH1, THRAP3, A1CF, RPL32, TIMM13, EIF3E, RPS8, POLR2E, HNRNPH1, RPL36A, ILF3, EXOSC4, TUFM, PPARG, SREK1, POLR3C, EXOSC7, HMGB3, CPT1A, EP300, XRN2, PRPF19, RPL8, NUDT16, CSTF2,
H2BC1, CAVIN1, CLASP2, HSPA9, EIF3G, EIF3M, FOXK1, RPS27, NUDT21, HSD17B4, RPL17, RFC2, APOBEC3C, AUH, EIF4H, HNRNPA2B1, HMGB1, CELF1, RRP7A, EIF3B, HDGF, GPATCH4, EIF3F, SUB1, TRIM28,
SATB1, HNRNPA0, CRCP, NARS2, TMED2, KPNA2, AIMP2, TRA2B, SNRPA, CAMSAP3, COA5, TFAM, RSL1D1, U2SURP, CDH1, RPL23A, PIN4, SNRPD3, RPLP0, IQCH, SMARCAL1, TUBB, SRP9, CTCF, RPS10,
SRSF7, ATP5F1D, POLB, MORF4L2, RPS3A, DDX17, CAPZA1, DDB2, POLR3A, RRP12, NXF1, TDP1, POLR2I, UHRF1, SHMT2, CIRBP, SLC1A3, SRSF4, APP, YTHDF2, POLDIP3, POLR3F, SF3A1, MSH6, MRPS18B,
RPS9, RPA3, NUSAP1, CELF2, SERPINA12, EIF3K, HNRNPD, POLR1D, RPS7, PRNP, DBR1, LARP4, GRSF1, NOP16, H4C6, DKC1, NONO, POLD2, RPL23, XRCC6, TRMT2A, LARS1, EPB41L5, RBM42, AARD,
EIF2S1, SNRPD2, CTNND1, RAB7A, SYCP2, MRM1, DHX36, RPL4, PRPF4, RPL35, NOC2L, H1-10, HSPA8, MARK2, FASTKD2, SFPQ, TRIM25, HDLBP, METTL16, RPL27, ELAVL1, MRPL22, MICU1, LRPPRC, RBM3,
MRPS28, CPSF7, HNRNPA3, FYTTD1, EEF1B2, MNDA, FGFBP1, CENPV, EIF2S3, MRPS2, RBM10, TLN1, PAFAH1B2, MRPS9, PEG10, RNASEH1, SRSF1, DDX54, DIS3, APTX, EPRS1, SCAF11, DDX21, ESR1, RPS23,
RBM28, HNRNPK, RPL31, TSLIG3A, ADD3
